Set: muscle system process (GO:0003012)
Species: Drosophila melanogaster
Database: FlyEnrichr library GO Biological Process GeneRIF Predicted zscore
Set type: genes predicted for the term from their co-expression with genes already linked to it

Genes (62):
- Nrx-IV (Neurexin IV)
- sick (sickie)
- fra (frazzled)
- spen (split ends)
- Ptp10D (Protein tyrosine phosphatase 10D)
- DIP2 (DISCO Interacting Protein 2)
- Ten-a (Tenascin accessory)
- bab2 (bric a brac 2)
- tud (tudor)
- elav (embryonic lethal abnormal vision)
- Eip75B (Ecdysone-induced protein 75B)
- Khc-73 (Kinesin heavy chain 73)
- beta-Spec (beta Spectrin)
- ct (cut)
- bun (bunched)
- stan (starry night)
- PlexB (Plexin B)
- bchs (blue cheese)
- rg (rugose)
- Tnks (tankyrase)
- par-1 (par-1)
- Asx (Additional sex combs)
- GEFmeso (Guanine nucleotide exchange factor in mesoderm)
- DCP2 (Decapping protein 2)
- p130CAS (p130CAS)
- AGO1 (Argonaute-1)
- Sema1a (Semaphorin 1a)
- CenG1A (Centaurin gamma 1A)
- Dad (Daughters against dpp)
- klar (klarsicht)
- wnd (wallenda)
- tay (tay bridge)
- Cirl (Calcium-independent receptor for alpha-latrotoxin)
- scrib (scribble)
- robo1 (roundabout 1)
- Ten-m (Tenascin major)
- shot (short stop)
- sd (scalloped)
- Dab (Disabled)
- alpha-Spec (alpha Spectrin)
- PlexA (Plexin A)
- Dhc64C (Dynein heavy chain 64C)
- pyd (polychaetoid)
- Lrrk (Leucine-rich repeat kinase)
- Pcf11 (Pcf11 cleavage and polyadenylation factor subunit)
- Itpr (Inositol 1,4,5,-trisphosphate receptor)
- kug (kugelei)
- pan (pangolin)
- hiw (highwire)
- rhea (rhea)
- dlg1 (discs large 1)
- vn (vein)
- unc-13 (unc-13)
- EcR (Ecdysone receptor)
- Dscam1 (Down syndrome cell adhesion molecule 1)
- Lar (Leukocyte-antigen-related-like)
- InR (Insulin-like receptor)
- Bruce (BIR repeat containing ubiquitin-conjugating enzyme)
- tara (taranis)
- Nf1 (Neurofibromin 1)
- shn (schnurri)
- trio (trio)
